Organism: Mus musculus
Source: Mouse Genome Informatics, Mammalian Phenotype annotations of single-gene genotypes

Genes whose perturbation gives this phenotype (1):
- Ptgs2os (prostaglandin-endoperoxide synthase 2, opposite strand): Ptgs2os<tm1Scrp>/Ptgs2os<tm1Scrp> PMID:35365562

Phenotype: decreased CCL3 level
reduction in the amount of CCL3 protein, a chemokine that is secreted by a variety of hematopoietic and non-hematopoietic cells upon stimulation and plays a key role in recruiting inflammatory cells (macrophages, lymphocytes, eosinophils and basophils) to sites of injury or inflammation via the CCR1 or CCR5 receptor; it helps promote wound healing by recruiting macrophages to sites of tissue injury; acts as a potent osteoclast activator and induces bone resorption; exerts HIV-suppressive activity; and inhibits hematopoietic stem cell proliferation
Identifier: MP:0031247
Synonyms: decreased C-C motif chemokine 3 level; decreased macrophage inflammatory protein 1-alpha level; decreased MIP-1 alpha level; decreased MIP-1alpha level; decreased MIP1-alpha level; decreased MIP1A level
Parent terms: is a decreased chemokine level; is a abnormal CCL3 level
Child terms with annotated genes: decreased circulating CCL3 level (1)
